Organism: Homo sapiens
Source: Harmonizome dataset GeneRIF Biological Term Annotations
Set type: biological term
Association: gene-biological term associations from literature-supported statements describing functions of genes
Measurement: association by literature curation

Genes (12):
- ATAD2 (ATPase family AAA domain containing 2)
- DLG1 (discs large MAGUK scaffold protein 1)
- FEZ1 (fasciculation and elongation protein zeta 1)
- KIF11 (kinesin family member 11)
- KIF13B (kinesin family member 13B)
- KIF2B (kinesin family member 2B)
- KIF2C (kinesin family member 2C)
- KIF4A (kinesin family member 4A)
- KIF5A (kinesin family member 5A)
- KLC1 (kinesin light chain 1)
- RANBP2 (RAN binding protein 2)
- SCOC (short coiled-coil protein)

Gene set: kinesins
